# Glial cell, Cerebellum

Organism: Mus musculus
Source: CellMarker 2.0
Tissue: Cerebellum
Condition: normal

Marker genes (2):
- Mybpc1 (myosin binding protein C, slow-type): experiment (PMID 34616064)
- Wif1 (Wnt inhibitory factor 1): experiment (PMID 34616064)

Cell Ontology: CL:0000125
Papers: A transcriptomic atlas of mouse cerebellar cortex comprehensively defines cell types. Nature 2021 (PMID 34616064)
